Factor: WDR5 (WD repeat domain 5) (part 3 of 5)
Species: Homo sapiens
Database: GTRD 20.06
Method: at least one ChIP-seq meta-cluster of the factor in the promoter, -1000 to +100 bp from the transcription start site

Bound genes, continued:
PPP1R8, TM7SF2, ZNF426-DT, M6PR, NEK11, KHNYN, MDH2, TP53TG5, COPS9, ARL17B, AL662844.4, ADSL, ENSG00000186448, TXNRD3, UBE2R2, TTLL12, HBS1L, ADRM1, ATXN2, DHX16, GALC, DDIT3, CIMAP1B, PARN, AP2B1,
TACC3, TMEM167A, UFD1, CCNF, RPL23AP77, TSPAN12, PRRC2A, HCG15, MITD1, ZSWIM9, KCTD5, LGMN, RPRD1B, CTSC, SPAST, STAT5A, ENSG00000262560, FAM3D, TRAPPC12, SHC4, ENSG00000258457, LOC124904917, WBP11, APPL2, ENSG00000224157,
ARHGAP26, ENSG00000237643, IQCH, ENSG00000272269, ZNF850, TMTC4, GALK2, PRR36, CNEP1R1, GATA3, NDEL1, IK, SPTAN1, MAP9, BCAS4, MED28, TSFM, ZNF688, GTF2H2C, CCHCR1, DMXL1, SPTSSA, CAP1, HK2-DT, SCAPER,
NDC1, FEM1A, ENSG00000234535, LGALS8, ARF5, NAA50, UCKL1, ACE, RGCC, CACNA2D4, AC004471.1, FKBP8, KPNA4, LINC02985, SCAMP3, RBM18, PAPPA2, TTPAL, AFG2B, RUVBL1-AS1, TAX1BP3, ZNF524, TMEM179B, AL132712.1, FRS3,
CLASP1, TAB2, AC104187.1, TTC9C, UBE2F-SCLY, RNF139-DT, EVPLL, SMAD2, CBX8, HOXC13, ENSG00000267179, SRRD, TTC14, LENG1, RGS9, YWHAQ, ENSG00000267446, SLC1A4, GPC2, ACAP2, LINC02473, ZNF691-DT, BCCIP, ENSG00000259786, DBNDD2,
HOMER2, SLC24A1, PLA2G6, ENSG00000244573, NBN, COX10-DT, SPACA5, KCNG1, PPAN, ARHGEF7, YTHDF3, NFKBIZ, COIL, CDCA7L, ANAPC10, ALDOA, TOMM7, TRIM5, ZNF490, ENSG00000272752, ITGAV, ADAMTS9, CCNA2, RABGGTA, ENSG00000233797,
PEX6, APPL1, LSM2, CCDC169, ILF3-DT, MKLN1, SREK1IP1, ENSG00000279901, PITPNA-AS1, MVB12A, CLEC16A, PIK3CA-DT, THADA, POLR3GL, PKIG, MMACHC, SH3GL1, MARVELD1, SETD2, CCDC24, YES1, ZBTB43, H6PD, RPUSD2, RARA,
ZDHHC18, AC128709.1, AF131216.4, MORF4L2, CCT6P1, GLUL, SPG21, SEC61B, MOB1A, ENSG00000283411, DCAF6, MT-ND3, SNRPC, ENSG00000272969, HNRNPD, REPIN1, C14orf93, ZNF341, PDCD11, AKR7A2, AC006449.6, AC010632.1, NUP37, WDHD1, VAV3,
CT47C1, MIR548AS, STRN, LOC791091, PPP1R3F, SPINDOC, ENSG00000189295, HMGN3, LINC01012, ZNF556, ZNF513, ATG16L2, MBOAT2, TSPAN15, SS18, AVL9, MIR4515, ZMYM4, MEIS1, CHAC2, ABHD10, CHD9, ENSG00000265257, PARS2, TSLIG1,
CEBPZ, TM4SF1, ANKRD65, GRIN2C, ZNF630, NAPB, PRKAG2, SCAMP2, LCLAT1, PTAR1, KIAA1191, ARL5A, OTUD4, RAB25, CTNS, BCL7C, ENSG00000258186, SYT3, DBI, ZNF316, PHF12, UBE2Q1, NAB2, TSR1, LCA5,
PDIA4, SPACA6, TOR1AIP1, ENSG00000266907, SLC4A1AP, ATXN7, WBP1, CMPK1P2, TSNAX-DISC1, ZNF566-AS1, RPAP2, ENOSF1, ERF, GTF2I, NXF1, AC034102.6, LRCH3, ATRAID, OBSL1, XRCC2, RANGAP1, ALDH3B2, TMEM267, AC012358.3, ENSG00000261553,
ZFP62, POLQ, SUMF2, ENSG00000253633, TEAD4, AXIN1, AGAP3, KBTBD3, MRFAP1, PSME2, ENSG00000277602, ZNF875, MRPS30-DT, ENSG00000266933, ZNF16, DCP2, MT-ND4, PSMD9, DDX55, KIF23-AS1, ISG15, ENSG00000224505, HACE1, LZTFL1, ZBTB6,
CHD3, HILPDA-AS1, WDR12, LBHD1, MARK3, ACOT13, AC092119.2, PLCG1-AS1, SPRTN, ADNP-AS1, AC090844.2, SNAP29, TBC1D8, AL365356.4, OCIAD2, PMS1, TMED2, CD320, CIRSR, TRMU, MAD2L1BP, METTL17, MTDH, AC017083.1, SAA1,
AC069213.1, TADA3, REEP3, EIF2AK3-AS1, UQCR11, AC024575.1, TMEM63B, WIZ, MACROD2, PTPMT1, ENSG00000279212, TBC1D2, NR2F6, AC008572.1, SNORA26, STARD4, ENSG00000272525, FBXL2, CASS4, LYST, NRBF2, ZNF790, AC106028.5, IGSF9B, C8orf82,
GPN1, ENSG00000268173, PRSS16, MPV17L2, ORMDL3, GEMIN5, PFDN5, DGCR8, ALG3, OGFOD3, ADGRL1-AS1, HMG20A, MIR5091, PELO-AS1, ZFP30, MOV10, MATN1-AS1, EMB, MIF4GD, CEBPA-DT, FRAS1, TRAF7, L3MBTL3, POT1, ZFHX3-AS1,
LINC00642, CDK10, ENSG00000196096, ENSG00000260498, PUM3, SNHG16, GDF5, PELI2, SAMMSON, LOC100288001, THOC1, PDK2, FNTA, ZNF527, DNAJA2-DT, MSH5-SAPCD1, ENSG00000248538, ENSG00000270761, LNX2, ADCK5, FHAD1, ENSG00000223635, VKORC1, UFC1, RBM8A,
PDE6D, ZNF483, ENSG00000235084, TRMT10C, SDHA, SCAND3-AS1, DLGAP5, ENSG00000258256, TSEN34, WDR11, AFG2A, CLASP2, FER, ZBTB25, CAMK2D, NPC1, AC131235.3, RNU6-1, AC078846.1, AC073842.2, RRAGA, ENSG00000156273, TMEM203, ENSG00000229715, SCRN2,
ENSG00000196826, SNRNP25, ARF6, ZNF133, EIF3K, FGFR1OP2, GUCY1B2, FBXW4, UNKL, ENSG00000267110, ANKRD42, USP10, RPS11, AC125494.1, ENSG00000267282, BRD10, WDR7, ENSG00000228782, RAB5B, NOG, ENSG00000232702, ZFHX2, CNST, HPCAL1, GNA15-DT,
GAREM1, C21orf91, MAN2B2, NEK6, POLK, ENSG00000264187, RMI1, AC004771.4, ZNF14, DNM2, GLE1, DOC2A, RBKS, RNA5SP89, ENSG00000257379, TDRD3, GSDMD, TMEM116, HACD3, CLTA, ITGB5, NOP14, MBOAT7, MIR3168, TMEM256,
NIPAL2, AC120498.9, FBXW11, EXTL2, LLPH-DT, LTBP4, DZANK1, APH1A, PEX26, NR2C1, SUV39H2, PANK4, ZDHHC3, RB1CC1, CACNA1D, INPP5A, LOC388282, ZNF407, RASEF, MPRIP, AC093677.2, SACK1A, ZNF628, HDAC3, MIR2113HG,
ZNF225, AC106028.2, SLC31A1, TFCP2, ZEB2, CEP85, OSGEPL1-AS1, FIRRE, B4GAT1-DT, AC068473.5, MEMO1, ATF6, PIH1D1, RBM19, STX11, ZNF580, NT5C3A, ZFP3-DT, CBR1, NSUN3, ERLIN2, EEPD1, LINC02579, KITLG, ZNF277,
VPS28, CHCHD1, DRC9, SEC23A, ZNF43, RALGPS2, HPDL, C19orf38, TRIM47, MACIR, OAZ3, MXD4, EDDM13, ZBTB14, KCNH1, SPMIP1, HDAC11, EXOSC9, KLF7, ENSG00000273155, PJVK, FAM21EP, HADH, NCSTN, EMC6,
FAM47E-STBD1, LRRC8B, AC008734.2, MINDY2, PDK4, CCDC146, DSCR4, DSC3, COPS6, ZBED3-AS1, RBAK, ENSG00000272888, ERGIC1, RAB6A, PARP12, DDX23, AC016027.1, ZMYM1, UQCRH, RNU5E-6P, STKLD1, TTC12-DT, LSS, ZNF143-AS1, H3C12,
ERMP1, ENSG00000272162, AL358473.1, PLA2G4E-AS1, LACTB2-AS1, GTPBP4, GASK1B-AS1, CCDC92, AC022113.1, NPHP3, DCTN5, RBM26, DOK4, STX10, ENSG00000283580, TFPI2, ERRFI1, KIF5B, GSTCD, COMT, GMEB2, ENSG00000268750, KCNAB1, SMURF2, ENSG00000242242,
DDX59, HOXB-AS3, ST13, HTRA2, TMEM134, PIGA, SLC38A7, DNAAF1, IGSF9, COCH, GDI2, ASPHD1, RARRES1, LINC00533, LINC03033, DNAJC24, TMED9, CA2, SLC25A26, ENSG00000272384, RPL38, ZNF561-AS1, USP54, SRSF11, SYT11,
LOC124903956, HSD11B1L, OXA1L-DT, PRC1, HIVEP3, SEPTIN5, FITM2, ADAM11, OGG1, IFT74-AS1, TBC1D30, RRN3, PKM, KIF15, MIR1299, ETS1, LINC01703, MT-CYB, ENSG00000255027, KRR1, AAMP, NOS3, SLC7A6OS, ENSG00000243766, NSRP1,
SLC39A6, ENSG00000260005, CCDC22, PATL1, TEDC1, ENSG00000231210, B3GALNT2, ZNF284, NHLRC2, FAM76A, IL6ST, GPKOW, SUGP2, FDXACB1, ENSG00000261832, F11-AS1, SNX1, TOMM6, ENSG00000281641, HPS5, AL354984.2, DNAJB6, HK1, MAP2K2, SLC25A5,
AL513314.1, DEDD, NCOA7, RASGEF1C, RPP14, STRADA, MTFR1, AC008632.1, TRMT6, ADGRL3, MEX3C, BLTP3A, RASSF5, INO80C, AFDN, FXR1, GLRX2, PTCD2, JMJD7, UBE2D4, LRRC46, LGALS8-AS1, CCNL2, PMS2, ENSG00000214900,
ZNF91, ARHGEF3, CASC3, LLPH, RNF10, VPS50, EPS15L1, ZNF827, HIRIP3, MFAP3, RAD21, NECTIN3, TIMELESS, ENSG00000226200, HTD2, ZNF808, AC092994.1, LYRM9, UBALD1, KLHL6, GLI4, Z99572.1, HDGF, FAAP100, PTRH1,
TBC1D14, PCDHAC2, DEPDC1, COQ2, LATS2, CDC42BPG, KRT16P6, GLCCI1, ENSG00000260103, ANAPC11, ATG4C, ZNF570, AC008763.1, CBARP, RRP12, ESF1, RHOBTB3, RNASEK-C17orf49, OPRL1, ZSCAN21, RND3, MANSC1, SLC9B1, NCKAP1L, PTGES3L,
CIART, AP001160.2, ENO1-AS1, AC011472.4, PUS7, ENSG00000233547, ATG12, LINC00871, ENSG00000254860, TRIM41, PBRM1, SYS1, ARF1, TFRC, SH2B2, CTNNA1, ENSG00000260352, PSMD6, GPATCH3, MLEC, RBBP8NL, VRK2, PARP6, MKLN1-AS, CSGALNACT2,
ZNF584, CAAP1, ENSG00000279879, NCAPG, FSIP1, EPM2A, ZNF845, AL161785.3, ZNF30, PER2, ENSG00000255145, YY1AP1, AL359878.1, SLC6A15, PYGO1, TIMM17A, DDX39B-AS1, MED26, ENSG00000278922, MAP1LC3B, POLR2J2, ENAH, N4BP2, CLNS1A, AGK,
PHF5A, ENSG00000272438, AL157904.1, ATP5MK, AC017100.1, ZNF609, FGD5P1, CCDC86, MAGI3, SNORA24, AGBL5-AS1, ZC2HC1A, HSPA13, MTLN, EIF2AK1, WDR83OS, VDAC1, TJP1, RNU6-1275P, PET100, DPM1, ENSG00000228481, TTC36-AS1, Y_RNA, ENSG00000267220,
COX16, ZDHHC14, ENSG00000248092, STT3A, USP8, BLOC1S2, SNX25P1, PIGQ, MIR142HG, KDM4B, KLK9, ACADSB, OGA, ZNF587, RNF19A, NUP50, AP3B2, TVP23B, AC073957.1, EDC4, MYPOP, GNL3L, CBX3P2, OSTM1, SOCS1,
TMEM250, DDX41, SDCCAG8, SUFU, VPS41, WDR70, ANK3, PLK3, PPFIBP2, LINC01144, ZNF646, UCHL5, AP000722.1, STIL, SMAD3, ENSG00000220804, TSSK6, ZNF200, DRC2, DPY19L3, CFAP210, EIF3I, AL590714.1, AC012615.1, CCDC81,
SLC25A36, CCDC18, WDR47, SERF2, LINC01016, NME1-NME2, ENSG00000213904, GAA, TTC1, MGA, NET1, FEM1B, FMR1-AS1, LINC00283, RAB5C, STYK1, RBL1, SH2D6, SECISBP2, ZNF500, C1orf226, ZSCAN5A-AS1, CAB39, AGO3, RPL31,
JRK, OLFM2, MRPL37, SPIDR, ZNF615, ENSG00000273654, LINC01778, SMIM14-DT, ZNF253, RPL23A, MAP3K14, SH3BP2, SPATS2, ASPH, PAIP1, COX14, DDX19A-DT, CEP68, PSMD4, LIMA1, MKS1, SEPTIN4-AS1, TDRP, ENSG00000259467, KLHDC1,
MEGF11, ENSG00000267497, RFWD3, MOAP1, GYG1, TMEM25, SEMA4B, SLC8A1, H1-2, CYB5A, ATXN2-AS, RPL36AP21, CDH1, REX1BD, RBBP5, RPUSD1, ENSG00000235354, SPIN1, TSPAN3, TWSG1-DT, SNW1, ZMAT2, TMEM108, CSTF2T, NAGK,
ZFAS1, COL8A1, RDH11, APPBP2, ENSG00000282682, PBLD, AHNAK, ECHDC1, CUL1, HSF4, SNORA50C, RAG1, ARMC1, COMMD4, DYNLRB2, ARL16, KIAA0825, DHX29, LRRC59, MICA, MIR521-2, ENSG00000268858, LINC02328, DRG2, SYT8,
RRM2B, TARS2, CC2D2A, APMAP, CFAP119, MBD4, ENSG00000244627, KAT2A, ZFAND6, ATPSCKMT, C11orf71, UBA6-DT, MYBL1, RPL4, AP001970.1, ACTR1A, FAABTP, ITGB4, PPTC7, ENSG00000272146, WDR89, CAMSAP1, GOLIM4, PPM1K-DT, PM20D2,
ALDH5A1, MRPL32, ENSG00000152926, TRIM25, WDR5, DAO, DCAF11, PRPF8, AL160313.1, PPAN-P2RY11, PSMA7, MRPS33, WDR73, DECR1, ARHGEF9, XPO5, SOAT1, PLEKHB1, LINC01751, POLR2F, NENF, ANKRD11, ENSG00000253695, SNRPA, ZNF7,
TMEM131, ARHGAP29-AS1, AC022509.4, TPTEP1, ALG8, CACNA1A, ENSG00000280187, FTSJ3, PDRG1, REXO5, NDUFB1, RPS15P2, H2AZ2-DT, RPS17, WDR45B, CDK11B, XPOT, ENSG00000203761, GCC2, DAZAP2, ENSG00000275468, KCNB1, GAN, ADGRF3, NUP35,
SNORD96A, THTPA, TAPBPL, MIR6089, PRKRIP1, VPS26C, ENSG00000249599, AC005614.1, IQANK1, GPR85, APLP1, ADGRE1, AC010198.1, KASH5, NEAT1, RAD54B, RNU6-2, BBOX1, EFHC1, CUEDC1, IGF2BP3, IKBKB, RN7SL454P, C16orf95, LFNG,
RNF2, ENSG00000229703, DDHD1, TNK2, USP4, LTBP2, TOPORS, SFPQ, DIDO1, WDR76, TTBK2, SIPA1L3, PSMA3-AS1, ETV2, INPP5F, PPP1R21, ELP2, CTF1, RPL13, PCBP2, ZNF778, THNSL2, SOCS6, ENSG00000274760, OXA1L,
IDH3B, TGFA, ENSG00000259863, DCAF15, LINC02361, PCMTD1, ENSG00000262583, SLC39A3, SIAH1, GDA, TPM4, TIPRL, HK2, UBE2D1, MIR1915, ZNF721, H4C11, ERCC5, STK10, TAX1BP1-AS1, AL365436.2, FAM78A, PGBD2, C3orf18, PGP,
THBS4, RPS4X, MADCAM1, ITPR1-DT, ENSG00000258051, ZMYND19, CKAP2-DT, STXBP5, PIGF, RNU4ATAC18P, CIAO2B, IRX2, NADK2, ENSG00000261002, MMAB, KIF14, INPP1, ABCG1, B2M, CAB39L, SDCBP2-AS1, LOC101929566, ZNF773, HRAS, FANCL,
CFAP69, TDRD7, YIPF7, ENSG00000258465, SAMTOR, ZNF322, SLC16A6, AHCY, EFCAB5, MAP7-AS1, PACS2, AP4M1, BICRA-AS2, ATF6-DT, BBS12, RNF13, CERS5, TMX3, DIABLO, PGM1, C5orf24, LSM1, U95743.1, C6orf52, SRSF4,
AC135178.4, NT5DC2, SCYL1, TOMM5, HSPB1, SLC17A5, BMI1, SH3GLB2, LOC105371083, CHCHD5, HDHD5, XRN2, SGK3, CT45A3, ADHFE1, ENSG00000258633, FAM32A, PRKD2, HOXB9, EFNB2, PCGF6, ENSG00000180385, ERC2, CYTH3, H1-9P,
SMAD1, RPL13P5, PHLDA1, CCNJ, PHF23, ACTN3, RNF146, EIF2B2, GADD45B, CDC42EP4, LOC102723324, AC009309.1, HCG25, ZMYND12, RFC3, AC002310.4, SS18L2, AC126175.2, RSBN1, DYSF, TASOR, POLDIP3, LINC01694, AC093152.1, CEP290,
TPK1, HESX1, ARFGAP1, PABPN1, CLIP4, ENSG00000223734, SART3, TRIM26, HEXD, LYL1, ING4, ENSG00000166848, RCL1, NOC2L, BRPF3, AC006116.9, ZNF565, RHBDD3, IL1R2, SELENOT, SMIM7, AC024267.6, TMEM191C, AC009133.2, TMEM42,
DNMT1, NUP98, TXNL1, TOPBP1, ENSG00000245552, RNF207, LMBRD1, CIBAR1, PCDH10-DT, SLC35A3, ENSG00000228350, SLC9A3-OT1, AC092535.4, AL049796.1, GLYATL1-AS1, NME7, TNKS2, ECD, ATF2, KIAA2013, TBL1XR1, BDP1, PASK, NBPF3, NSL1,
ZER1, WFDC3, LOC105372988, CPSF4L, MAZ, DIAPH1, ENDOG, ENSG00000261514, ENSG00000257303, PLAG1, CENPF, ENSG00000262099, AL162311.3, POMP, TRAM2, CMC1, NCBP1, BNIP3L, MAD2L2, WDR43, TEX10, ATP1B3, FRG1, PRR9, GPRC5D-AS1,
BMS1P4, TARS1, ZSCAN23, ENSG00000151327, LMF2, ENSG00000243494, F12, ENSG00000276089, ENSG00000279809, C17orf100, TTC31, ADPRS, ARHGAP11B-DT, MIR6790, GLUD1P3, SMAP1, STK16, AZI2, PPM1H, TMBIM1, SCRIB, LOC124905716, DNAJB2, TMEM185A, ELOB,
NR3C1, PBK, EIF2D, ENSG00000203546, DMGDH, FOXD1, KIF16B, RHPN1, ZNF416, RILPL1, AL031432.3, NDUFS8, ATP13A1, MIR4757, LINC01635, KRT18, GARNL3, ENSG00000243491, Z94721.1, EFHD1, ARFGEF2, ENSG00000260899, RPS16, ENSG00000269921, NUDT17,
ARAP1, EZR, RBM3, NECAB3, RPLP0, FBN1-DT, SMIM19, NOL12, AC078909.1, ENSG00000260650, MEX3A, ENSG00000226670, PLD6, COX5B, TRPM7, INTS13, SNORD100, MIR4449, VTI1B, RCC1, ZNF799, RNASEH2A, HCFC1, IGHVII-30-1, MT-RNR1,
ENSG00000257135, MIR4453HG, SLCO5A1, LRAT, ENSG00000181222, WFS1, UTRN, IFNAR1, PLEKHA3, RAB11B-AS1, AL139021.1, SLC35E1, PAFAH1B1, METTL13, NOL8, KIF1C, EXD3, AF213884.3, CDPF1, SPAG4, AL020997.2, ZNF780B, LINC01558, MRPL51, ENOX1,
IMP4, CPSF3, NUCKS1, ENSG00000244560, SPCS2, ACVR2B, MTPAP, OAT, SNRPD1, PCM1, AAAS, FLJ13224, THAP1, DNPEP, GFI1B, SREK1, SLC45A3, PDLIM1, DPYSL3, ZNF714, ADA, CCDC83, SCAF1, PHF21B, DYNC1H1,
STK3, AC015712.1, IL10RA, CNIH3, C3orf38, DET1, AL160291.1, PCNP, AC010223.1, GTPBP1, MRPL36, PIGO-AS1, ZBED8L, DNAAF4-CCPG1, ABCA1, LYRM4, ENSG00000272663, CDK20, KIFC1, RPL41, FBXO33, HP1BP3, RALY, NUFIP1, METTL23,
SLC35A2, ENSG00000271002, BMPR1A, TYK2, B3GALT9, CCNQ, MAP7, TRBJ1-1, SLC2A4RG, SELENBP1, ARID5A, AGAP2-AS1, AP5S1, SNORA13, BRAP, STT3B, ENSG00000267550, BECN1, CPNE1, PRRG4, OCA2, MT-TP, PCMTD2, XPNPEP3, SHLD1,
POLG2, POLR2M, TIMM23B, MED25, SSR3, DHCR24, BMAL1, PFDN2, SNAPC2, LOC124900449, POU3F4, CNBP, TMEM161A, ENSG00000221990, CAPRIN1, NDNF, ZNF442, TASOR2, LNCOC1, RASGEF1B, FBRS, NEDD1, TMSB10, MCM4, GBF1,
INTS6, AKR1E2, RBL2, KLHL21, LINC01876, ENSG00000228624, PLBD2, H3C7, PDIA3, RNA5SP493, AL034428.1, DSCC1, WASHC2A, AK3, PIK3R3, CFB, ENSG00000258491, TMEM170B, PAFAH1B2, ENSG00000258957, VWA8, CYCS, WDR3, MIR301B, CBLN3,
AJ009632.2, ZNF461, SNCA, TRAM2-AS1, CTIF, TEAD2, CD59, PRCC, AL137802.2, THAP6, DENR, KLC3, ENSG00000239969, KLF5, ZDHHC17, DENND6A, MACROH2A2, LOC124901449, NUP58, NCAM1, USHBP1, PSMD10, NDOR1, EBF2, ENSG00000260170,
ENSG00000273432, NAA40, ZNF395, RNF141, RBM12, TRAF5, CHEK1, TNRC6A, ZNF623, PHF10, POGZ, ENSG00000274605, WAS, PPP4R2, CNTNAP2, ARHGEF2, OXSR1, KIAA0513, RGL2, DGKG, ENSG00000272556, MTR, GNAS-AS1, SSH2, DLX5,
NDUFB2, SPATA33, LINC01257, FCF1, RUNX3, PEMT, ENSG00000271335, MIPOL1, ELAVL1, ZNF823, RNA5SP34, SRSF2, JMJD1C, UTP4, KAZALD1, RAB34, HERC4, FOXN2, SLC38A10, ENSG00000223799, HIPK1-AS1, MMP17, ENSG00000225850, SLC39A8, VDAC1P9,
MEGF9, AC005288.1, DAPK3, CCDC137, DYNC1I2, THAP5, IZUMO1, ZBTB7C, KCNC3, PGAP1, TMEM167B-DT, MIR4672, NUP93, RNVU1-4, MCF2L2, SMIM14, MRPS15, MCCC2, HOMER3, SPA17, ODC1, YPEL1, DDIAS, DDX6, SARS1,
ERCC6L2-AS1, ENSG00000231840, ZBTB20, MAGOH, ENSG00000236643, TRIM52, ENSG00000188223, SNAI3, GNB1L, CFL2, ENSG00000247699, ATG7, ENSG00000272916, MRPL10, PRR3, MIS12, CARD8, CACNB1, NSD3, DHX15, RRAS, SPAG17, ATP23, PAPOLA, RN7SL525P,
CARD10, MRPL22, TMEM273, NCEH1, E4F1, ZSCAN18, LGI4, USH1C, PEX11B, FAM47E, HEXA-AS1, SH2D7, POLR2J, CTTNBP2, EHD1, GPD2, ENSG00000282870, CHURC1, LOC102723834, B4GALT3, FAM3C, GNPTG, PQBP1, OSGEP, MSRB1,
STK32B, TMUB1, POLL, ZNF579, NSA2, ATP5MF-PTCD1, SLC49A4, TXNDC9, MOB3B, ATAD3B, SRSF9, HMGN5, TSKU-AS1, MCAT, ZNF205, EPAS1, KPNA2, MRPS31, CALCOCO1, MAP3K4, MTTP, RNU6-1184P, ENSG00000256825, TNFRSF10A, TMT1B,
CCT5, RPL32P3, HIPK1, ENSG00000270304, DDX25, MAPDA, ZNF790-AS1, NAGA, NPLOC4, ENSG00000245059, FBXO38, IST1, ENSG00000256206, COG6, ENSG00000268804, TMEM14B-DT, RNF170, BX322234.2, ZNF367, ENSG00000280607, PFDN6, PDK3, BCKDHB, HILPDA, MST1,
PRKRA, RNF139, POP4, PLD1, RPL37A, LOC105376060, PHTF2, DHFR2, ENSG00000279752, AC020910.5, NARS2, CITED2, CD244, CEACAM1, YPEL3, TSC22D1, FAM86B1, HEY2, NUCB2, AKAP9, PABPC1, SNHG15, FMNL1, PRMT3, ACD,
DIS3, HSPA1L, LOC105371062, BCR, ENSG00000234352, SUPT3H, POLR2J3-UPK3BL2, PKN1, TSR3, PMP22, ZNF143, PFKFB3-AS1, CNOT7, RAD51D, TUBB3, CDC25A, HSPBAP1, RPS3A, DSC2, NAXD, MAP3K13, FBF1, KCNK6, PCDHGA10, PITPNB,
LINC02613, RRBP1, ARL13B, FLAD1, LOC105371200, SOX6, RPL5P7, IGHVII-51-2, CYP3A5, TNFSF10, ENSG00000259827, ZSCAN20, CMC2, MIR9-1HG, LOC403312, LINC01409, TRAPPC9, SLC38A1, RNU6-1110P, CHRNB1, VBP1, RNVU1-31, DIS3L-AS1, ZFAND3, NT5DC1,
BANK1, ENSG00000270562, VPS35, TMCO6, RNF26, SLC39A1, SUGT1-DT, ANKRD40, TRAPPC4, GSPT1, SDHAP4, ITGA3, RLIG1, PFN4, SIVA1, CCDC88B, SFSWAP, MTERF3, MRPL50, HLF, PCYT1A, CSNK1G1, POLR2L, HMBS, SORD,
ZNF502, NDUFB7, PACC1, ZNF292, P4HA1, MFSD2A, SDHAF1, TIA1, MRPL28, GJC1, ENSG00000261823, AC128687.2, TINAGL1, AC119677.1, LOC101929270, CYC1, SPTBN1, PPIF, ARRB2, ENSG00000236514, RHOT1, VPS54, ATP6V0E2, BAIAP2-DT, TIGD1,
MIR5582, LIMD1, CLCN3, PRRG2, RAI1, OGFOD1, SLBP, ENSG00000275630, POLR3A, LINC01179, TUBG1, PRPF19, MXD1, ZNF32, EPG5, CYP2R1, ARL14EP, ETFA, UGDH-AS1, ARID4A, NOLC1, AC025262.1, INO80B, ANKZF1, LRSAM1,
BBOF1, GK, CCNYL1, EFHB, EHBP1, MRTO4, SPPL3, NIFK-AS1, AK6, CASP6, ENSG00000279739, ZNF507, CHUK, XRCC3, PARAIL, SMPX, TMEM101, TENM4, PIGO, RPP40, TMEM164, ATRN, ENSG00000163602, ENSG00000282278, CPEB4,
CLHC1, DYRK2, IFNGR2, ENSG00000255432, RNASET2, NEU1, ENSG00000253549, EEF1D, JARID2-AS1, ALDH16A1, ARRDC3, AL592494.2, HOXC-AS1, RPUSD4, PTGES3L-AARSD1, PKIB, ZNF358, BICD2, CFL1, MELTF, SNORD26, ELOVL4, AL021878.2, CRK, LRRC28,
NCBP2AS2, SPHK2, COASY, MTA1, CLK2, RAB11A, ENSG00000139323, ENSG00000225138, MAST2, VIM-AS1, SHC1, ENSG00000272896, NEMP2, UBALD2, FADS1, MAFB, ECE2, ASPM, FAM111B, MID1, IRF2BP2, ZNF17, OGDH, UBE2B, AL158835.2,
ST20-MTHFS, ELK4, SVBP, WRAP53, BARD1, AC025257.1, ZNF57, IL5RA, ENSG00000182912, AC009812.1, C10orf88, MTRF1L, MAP3K1, DGAT2, BZW2, RNPS1, MT-TL1, AC073314.1, FAM185A, SNORD12C, INKA1, CFAP73, AC090912.1, CIMIP6, IGHD3-10,
PIGS, SCAANT1, FBXO17, TMEM127, AL031848.2, TPX2, SLC12A9, TEP1, TMEM62, PAXBP1-AS1, RASA2, EFCAB11, KLHDC4, PDSS1, FBXO34, CCZ1B, FAM91A1, NEURL2, TDP1, AC004839.2, PFKFB3, SERGEF, AC099554.1, ZBED5, ZNF248,
PLEKHJ1, MREG, SMARCAL1, RNU6-92P, IFI27L1, ZSWIM1, LOC100505774, QKI, SALL1, NBAS, AL050403.2, IFT56, ANGEL2, CYREN, CHTF18, SRRM2, ENSG00000271784, PAIP2B, KLK6, ENSG00000239696, WWP1, ENSG00000174840, B3GNT5, TENT5A, TPP2,
DKKL1, TTC39A, LOC101928295, MIR4674, TMX1, GSK3B-DT, MED12L, MIR6781, LYPD4, C5orf22, FAM162A, ABCC4, TMA16, LOC124904890, GATM, AKAP11, LOC101928525, ITGAE, ANKRD39, AL139412.1, WDR26, PPP1R3B, ARHGEF2-AS2, GNPDA1, PEPD,
BCAT2, SLIRP, TTI1, CSDE1, CPTP, BTAF1, ERICH1, CABLES2, ENSG00000260774, SLF2, NUP43, OSBPL10, PGM2L1, ABHD14B, ENSG00000279609, SNORA38, ENSG00000241022, KBTBD4, ENSG00000282527, QSER1, CISD2, ENSG00000213344, DHX35, LSR, NUP85,
ZNF529-AS1, DIMT1, SCPEP1, USP37, EMSY-DT, NRIP3, INTS1, VPS13B, ENSG00000274430, CLN3, EFTUD2, FASTKD4, SLC45A4, PARP14, AIDA, MTERF2, SSMEM1, MIR3188, LRRC74B, ZNF443, LMAN1, ARHGAP11A, DNAJC10, DNTTIP2, ZFP64,
NDUFV2, LOC124905012, TARS3, IBA57-DT, AC011773.1, EXOC2, DST, PRSS57, GLIPR1L2, ZNF12, STC2, EGF, PAXBP1, ENSG00000225720, ENSG00000235910, CALCOCO2, IPO11, SNU13, PFKM, LOC100289230, AL049780.2, DNAJC7, NPW, PPIA, C1orf220,
COX6B2, AL360012.1, MTF2, VCPIP1, CCSER1, CRAMP1, USP17L24, MLST8, CHD1, LRRC49, ARFIP1, VGLL4, POLD3, YAF2, KCTD15, KANK1-AS1, USP22, NSUN4, PDP1, NAGPA, IFT70A, RHBDD1, MIF, LINC00680, ISL1,
EZH2, SANBR, PTBP1, GPSM2, SIRT5, BAIAP2, C5orf34, ENSG00000273571, ENSG00000260404, RRP7BP, CLSTN3, SLC25A38, PJA2, METTL9, PPP3CC, PHYH, GSTO2, RXYLT1, ENSG00000271741, ENSG00000260742, CCDC87, CCDC127, TAOK3, ZNF709, SLC12A7,
KIF21A, PPT2-EGFL8, ENSG00000258539, NIPA2, CDT1, MORN5, ARHGAP4, RNF169, AC098934.4, AMPD2, TCEANC2, LRRC56, IFT27, ENSG00000254732, PIDD1, CRYZ, AXL, PABIR1, PGD, ZNF625, ENSG00000246982, VAMP7, AC011815.1, RNASE11, CCDC102B,
CCDC9, POLRMT, ENSG00000251445, DDX54, KMT2C, LINC00662, SAP30BP, TM9SF4, OPA1, NELFA, INTS5, AC135048.3, IMMT, ENSG00000272647, RN7SKP136, ASF1B, TXLNG, HOXB7, VGF, YME1L1, XNDC1N, ZBED4, RIC8A, ZNF175, MTX2,
ENSG00000253582, KCNH2, SCYL2, TMX2, HMGN2, CIRBP, RPL12P45, LOC124900193, LINC02980, MBD5, EHMT2, PDSS2, SPATA17, ZC3H18, AP000255.1, CLOCK, LINC03146, SSR4, FAM228B, ENSG00000269495, TIMM21, UTP15, MRM2, TCERG1, PLPPR3,
KLHDC3, RSPO3, RER1, ENSG00000231170, NOC4L, WDR11-DT, DISC1, RPSAP31, HSF1, FBN2, HYKK, NRAS, EGFL7, VAMP2, ENSG00000145075, THNSL1, GPR17, CLIP1, AL158152.2, ENSG00000226445, WNT2B, LOC107984851, LIPA, ZFYVE27, KDM7A-DT,
WDR87, ANO8, TAF15, CCNB2, LAMP1, HIP1R, KLF4, MICOS10-DT, ERP44, RBPJ, EVL, H2AX, AC087190.2, TIPIN, KCNIP1, PITHD1, RNF126, EIF4E, IGLV2-14, SEPTIN7-DT, ENSG00000154874, ATF7IP2, ZNF564, LOC100421142, TLE6,
RNF6, RCOR1, NOP53, TIFA, ENSG00000228687, VILL, KDM6A, FAT4, DTWD1, POMT1, CYP26B1, PRDM10, TBC1D15, CNPY2, ENSG00000237753, LINC00620, MGST3, BX284668.6, EML2, APTX, DMC1, ZC3H7B, TMEM9, JPX, ENSG00000269303,
TMEM50A, C8orf88, KRTCAP2, MC1R, ENSG00000226864, ENSG00000264914, GACAT2, MSANTD2-AS1, NAP1L5P1, NIBAN1, STARD5, BNIP3, KNSTRN, SFXN2, RPL18, RNA5SP101, AL592071.1, CHKA, EXOC6B, PAXIP1, DDHD2, PPP2R2D, EHF, CALM3, CHST12,
ENSG00000255517, ZYG11B, EFCAB6, MARCHF6-DT, MATCAP2, CENPO, AL353801.3, IRF5, DIPK2A, GUSBP11, TM9SF2, ATF7IP, GPR199P, CAD, MIR191, KIAA1958, IRAK1BP1, SYNJ2BP-COX16, RPL13A, AP006621.4, ZNF230-DT, SNORD25, FBXL20, ZNF548, CCDC125,
PSMF1, ALKBH4, DCUN1D2, HDAC2, MTG1, CRBN, YIPF3, CAPN7, CEMP1, ENSG00000243501, GNG7, LONP2, TTC21A, MED31, TATDN3, ENSG00000231622, AC020765.2, ENSG00000245281, SPTLC1, ENSG00000251003, MRAS, PPP3CB-AS1, WEE2-AS1, MRPL17, FBXO30,
CDYL-AS1, FOXO1, TBC1D10B, CEP164, XRCC1, OSCAR, AC010761.2, ESCO1, MRTFA, IPO5, CIAO3, STK32C, PLOD3, HERC3, ENSG00000223485, AC126696.1, PLXNC1, ABCA2, CCDC71, ERI3, HGH1, ITGB1BP1, ENSG00000255073, LINC03009, PRKCSH,
LSM4, COQ6, CCDC77, MANBAL, RCE1, BTG1, KCTD1, AC009118.2, ZZZ3, SLC25A27, UGT1A6, CBX6, HPN, ERCC6L2, MRNIP, ZDHHC1, TCEANC, ENSG00000228702, TXNDC16, PPP6R1, CHERP, UBE2W, LOX, TWF2, IFIT3,
DCXR, UBXN8, SGF29, USP20, POFUT2, SYAP1, UFSP1, CCT2, ENSG00000268991, GFOD1, RNU6-246P, UQCRQ, MIR5588, ENSG00000223797, MIR141, ALG9, SGMS2, GP1BB, STYX, C8orf44, AC020914.1, PSMG3, GTF3C1, MIR4726, DHX40,
RCCD1, ENSG00000272741, PINX1, QARS1, PSME1, ZMYND15, RNF14, ATP8A1, AC073046.1, NAPA, EIF2S3, ERGIC3, ADAT2, TPRA1, BLOC1S6, ZFR, ZNF77, SH2B3, ECE1, ATP8B1-AS1, AC008764.6, MBNL1, ATP5IF1, ICE2, ENSG00000148362,
DIP2B, SRCIN1, MICAL3, NRG2, LINC01234, TSPAN1, RTN4, DCP1B, ESPL1, AC026202.3, ERVMER34-1, TRAM1, TOR1AIP2, C19orf44, ZNF385A, AZIN2, ENSG00000266929, ZNF761, ENSG00000239523, DEUP1, KLF2-DT, ENSG00000281676, CCDC134, SLC25A46, ENSG00000275198,
TNFRSF21, GPR3, TTK, ZNF148, THRAP3, MRPL40, DGKA, ENSG00000261202, NAA25, LINC02610, WARS2, WDR90, MESD, ENSG00000253390, ZMYM5, SRSF5, ZNF736, LINC02614, MRPL3, LRPAP1, SELENOP, FZR1, VPS13B-DT, COL25A1, AC008875.1,
AC005696.1, ACO1, ENSG00000166272, ZFYVE21, MASTL, ENSG00000270332, ZNF575, DDX24, CYSTM1, HOXA6, SNHG20, EDRF1-DT, RNU4-49P, USP34-DT, ENSG00000223509, NDST1, NCAPH, TMEM167B, RASGRP3, AP004609.3, UQCRB-AS1, ENSG00000260152, FAM193B, CNOT2, SLC16A13,
SAG, TLCD1, SNX25, ZNF346, CILP2, ARMC8, EMC8, LPCAT1, SSC4D, NDFIP1, RPLP0P2, KRT8, DDAH1, CCDC6, U2SURP-AS1, POM121C, IGF2R, IGFL4, GHET1, CD164, ENSG00000267191, NMI, MSTO1, SNORA24B, TUT1,
ABHD18, ARHGAP17, DHX9, CDCA5, TNFRSF8, PAM16, RPAP3, CFAP184, CYP4V2, ATG4B, ENSG00000259784, BRIX1, ENSG00000254553, RBBP8, ZNF185, WWOX, ARFRP1, AL138995.1, PSMD3, LMNB1, MBLAC2, GPS2, LTBP3, BBS4, TAOK1
